Organism: Xenopus tropicalis
Source: Gene Ontology annotations
Aspect: cellular component
Evidence codes: IBA biological aspect of ancestor

Genes annotated directly (3):
- igf1r: part of, IBA
- insr: part of, IBA
- insrr: part of, IBA

GO term: insulin receptor complex
A disulfide-bonded, heterotetrameric receptor complex. The alpha chains are entirely extracellular, while each beta chain has one transmembrane domain. The ligand binds to the alpha subunit extracellular domain and the kinase is associated with the beta subunit intracellular domain.
Identifier: GO:0005899
Parent terms: is a plasma membrane signaling receptor complex; is a protein kinase complex
